# Immune system genes in InnateDB (part 1 of 2)

Organism: Homo sapiens
Source: InnateDB

Genes (4675):
PLA2G1B, PSMD13, AHCTF1, DCDC2, CXCL10, RARB, IGLV5-45, CAMLG, CEACAM8, KLLN, PCLO, PDCL3, CTBP1, LOC645166, HPS1, C3, IGHV3-47, MINDY3, POMC, IGLL5, TRAJ16, COMP, HDAC2, EYA1, FOXD4,
FOXD4L3, BABAM2, PSENEN, MOV10L1, NCAM2, IFIT1, AGTR1, AFAP1L2, TRBV6-4, SPATA3, TRAV8-3, SCARF2, OSCAR, CACNB4, ARHGDIB, PNP, CXCL2, SS18, TRIP12, PCDHGA2, BBC3, LAMA5, PPP2CA, AJUBA, EXOC5,
IRF3, IGHD4-11, DRD3, IL9, ABCD4, CLLU1, CNTNAP1, IL36R, FYRD1, HRH4, IFT140, TNXB, ITGB7, LIAS, SIGLEC16, CD93, TNFSF10, WNT10A, SIRPG, CCL3, FXYD5, ITGA2, SSPN, NKG7, NRP2,
SIGLEC14, JAKMIP2, RAD21, KCNMA1, THAP2, KCNIP3, SIGLEC6, HCFC1R1, PF4, TIRAP, PRRC2B, RAB22A, FURIN, IL32, PI4KB, TNIK, IGLV3-16, DLEU7, CEACAMP8, DCUN1D3, DDX39B, SIGLEC5, PSMD10, TRBV4-2, GLRX3,
CRYAA, IGLC5, FREM3, MARCHF2, NTMT1, CREB3, SFRP1, HCFC2, XRCC3, MDFI, TGFBR2, PSMB11, MAP4K3, IGHJ6, PIN1, EMILIN2, HLA-N, CSF1, CCL20, CEACAMP10, HDAC1, TRAJ56, SMOC1, AMOT, SYK,
DEFB136, RHOB, CTSS, POLL, TNFRSF11B, PRNP, FOXD3, ILK, HAPLN4, IL18BP, TNFSF12, PSMA6P1, CNTNAP3B, TP73, CD37, CTSK, ANGPT1, SAA1, IRF5, HCG4P5, DEFB116, COL1A1, ZDHHC16, NRAP, STAT5B,
STK17A, RTCB, ASTN1, ADAD2, TRAV2, VAV2, RPS6KA3, SATL1, SCFD1, ILKAP, PSMD14, HOXA13, DGKB, IGKV7-3, LY86, RNF128, SLIT2, PKN3, UNC5A, CRIPTO, IGLV2-11, PCDHA10, PHLDA1, TRAF2, BLOC1S1,
SRPX, CD69, MSLN, IFNLR1, CXCR1, TRBV23OR9-2, NKX3-2, NUB1, MCF2L, PDCD6IP, RAPGEF3, CARD8, BCL7A, NDUFA13, IGHVII-78-1, TRGVB, PRG2, PPP2R2B, IGHA1, IL1B, C1QL3, SMAD4, PTPRS, HAND2, WNT3,
TRAJ18, MLLT3, IGKV2D-24, TP53I3, ITFG1, TNFSF8, TRAJ61, SOX18, RAB3B, FCRL6, FOXO1, RAET1E, ERCC1, PCDHGB2, ACE, MAP1S, ARL4A, TRIM69, SIGLEC9, IFT122, SCGB1A1, FLRT2, MOV10, NDUFS3, NID1,
MPL, IL23R, IGHV3-50, AMHR2, MCF2, FKBP3, SLCO2A1, PELI1, IGHVII-51-2, DGCR5, HCG11, RYBP, PLG, PDE3B, MPP1, CHST10, ACTN1, PCDHGA10, DMBT1, IGKV6-21, TRAV8-1, GPX1, PLXNC1, MAGI3, TAGAP,
TESC, ADAM10, IGKV2D-10, TGFB1I1, FKBP1A, TRAV8-2, IGLVIV-64, PSMG2, IL17RD, MAP3K4, SSPOP, PAFAH1B1, TRAJ9, ARHGEF4, TXNDC17, PLEKHA1, PDCD5, DAD1, CAV1, PRTFDC1, DGCR6L, HSPD1, PCDHB13, BUB1, ROPN1B,
WASF2, CHST11, NDN, IRF1, EGF, CARD16, IGHV3-21, IFNA14, TRBV5-2, ACVR1C, PRODH, NCAN, CD70, IL34, ALDOB, ITIH1, KAT6B, POLR2G, RPSA, SH2D1A, MLF2, DEFB131A, RIPK2, DEFB119, WNT11,
C1QTNF4, COLEC12, FCGR3B, CTSA, ELMOD3, KIR2DL1, FERMT1, GAGE1, IL1RN, JAK2, NOS3, SLC25A6, MSH2, CLDN22, IGHD1-20, HNMT, IGHV2-26, DAND5, EFS, INHA, CXCR2P1, PPP1R17, FOXP1, CDK5R1, PTGDR2,
MADD, PITX1, LBP, BRCA1, FGA, IGKJ4, CEACAM16, PRKACB, TRDV2, NUPR1, NLRP3, MICA, TXLNA, POU4F3, RPS27L, CNTFR, PHIP, CD19, SIGLEC8, EGFR, HDAC5, LOC100129216, IGLV2-18, AICDA, PARVG,
CXCR5, RABEP2, FCHSD2, AMH, BIK, TRBV7-4, IGLVI-42, HAPLN1, LEPR, SEPTIN6, TREML4, NPSR1-AS1, TAX1BP3, FCRLB, DEFB130A, ACTC1, RFX4, RAB11FIP4, IKZF1, MAP3K10, IGLV3-25, CD247, GYPC, STK3, PDE1B,
IL1RAP, FOXS1, C7, FGF7, CCRL2, SLC2A4, MBL2, THYN1, IL3, PTGER4, TAL2, KMT2C, IGHV3-74, GDNF, BCL6, HAX1, BID, FASTKD2, DRAM2, WNT2, HLA-DQB2, SERBP1, BICD2, MEF2C, BAG2,
GRK5, ADAM9, THBS1, GP1BA, ZNF287, SLC5A11, CLDN4, WNK2, DOCK6, PCDH17, CTNNA2, THEMIS, STX1B, IL24, COL13A1, HLA-G, RALB, TRBV6-7, CTF1, LTC4S, TGFBI, RGMB, TRAJ52, SRF, NISCH,
NEIL2, PAFAH1B3, CBL, PRKAA2, PRC1, CLNK, TRAV7, CD177P1, RSPH4A, CDH16, IRF2BP2, CARD9, CASP14, PCDHGB3, NDRG1, MLF1, ICAM2, GCNT2, SYCP2, TOP1, PCDHGA11, NCR2, XRCC5, CBX4, CPA3,
MLLT10P1, PEAR1, ACOX1, HLA-V, RPS6, TUBB2A, IGHV3-7, ITPKB, DLEU2, PACSIN3, HS3ST5, CASP9, VAV3, DLEU2L, AIF1L, FSTL3, CLN8, MFAP4, F7, PDCD2L, HLA-DRB9, BCL2L15, MAX, ATP2A2, TRAV1-2,
CDK11B, SYT7, IFNGR1, IGHV1-14, DNAJB2, SPON2, FLRT1, TRIP10, GDF6, GRK1, ITGA10, STAR, HLA-B, PMAIP1, BNIP3, POU4F1, FANCD2, GTPBP4, KLRC3, FGF4, BCL2L2, COL11A1, NMRK2, IGHV3-11, LGALS7B,
PTGDR, IRAK3, THOC1, ADIPOQ, TBL1Y, MYH10, SCAMP5, PBX4, CD7, SKIL, IGLCOR22-1, NFKBIZ, FANCM, ACE2, LAMA1, CD81, ELMO2, IBTK, UNG, EPO, SERINC3, WWOX, CYP26A1, CAMSAP3, KEL,
ARID5B, ITGBL1, HLA-L, NAE1, TRAV32, AKAP4, ISG20, RASGRP4, ALK, CASP5, IGHD6-6, THRA, IGHV3-72, PKP3, CIB4, IGLVV-66, MAPK11, RSPH6A, DOCK11, AEN, TBX3, INHBC, RFX5, MMD2, IRAK4,
IL36G, BNIPL, TLR4, PTGFRN, DEFA3, TRBV12-2, ENDOG, CD86, IGHM, MRM3, PROX1, CEACAM4, FER, IGLV3-6, XKRYP5, BTG4, CD320, ATG5, HLA-T, RAB35, DEFT1P2, IL36B, PAWR, TACR1, BCL11A,
PCDHA3, RAB13, IGHV3-65, ATP5F1A, CD68, JUP, ZFP57, LY6E, LILRA5, C1QTNF2, PCDHB6, DHRS2, EAF2, NPHP4, IGLV7-46, GSS, JAG1, NUP85, RPS6KA6, DCBLD1, PCDH19, XKR9, CD151, PIK3CB, ADAM11,
HMSD, CCL19, AGTR2, A2M, GJA1, PRKAG1, AEBP1, C9, TRIM72, HCG4, IL13RA1, SPOCK1, TRAJ24, ATP4B, ANK1, UCHL5, FOXD4L5, CTNNBL1, BAMBI, XKRX, PGAP6, FGF3, GAS2, MCTS1, TRBV7-3,
SQSTM1, HCG4P11, CDH10, IFNL1, PCDHB12, SEPTIN7, TUB, CNTN6, SCGB3A1, NDUFS1, PCDHA11, DERL1, TLX2, ARFGEF1, CUL1, TRBV10-1, PLPP1, CXCL8, HOXA7, FCN1, ANXA4, CEBPB, ACSF3, FEM1B, EGR1,
AMIGO1, GSDMA, ERCC6, PCDHB4, FRAT1, NTMT2, RRAGC, IGKV2-23, TYK2, NOD1, IFITM9P, ANXA3, UMOD, CD109, HLA-C, ATP5F1B, IL6STP1, NOL3, DSG4, LY6G5B, LMO7, TRBV25OR9-2, STAT6, LTBP4, AQP1,
SDF4, BTG2, LY6G6F, PTPRU, SEMA4A, ZWILCH, JCHAINP1, PRKAG2, LAT, IGHG4, TRAJ50, IGLVVII-41-1, PCDHGA9, CD300LB, IL15RA, ERCC3, TCL1B, DUSP1, KMT2D, MST1P2, TRBV8-2, GNAI2, IGKV2-10, PDCD6, RAB18,
USP17L2, CCNG1, MRAP, TRAV15, APLP1, VSIG2, HCG14, TEX261, IL5, DCBLD2, ARR3, CELSR2, KLF1, PEG3, FAT1, RNF7, NFKBIL1, ERC1, DEFB126, NR2C2AP, CTBP2, DEFB110, STXBP5L, WRN, CASP8AP2,
ABL2, SELENOS, ENPP2, RAB11A, COL7A1, MUC5AC, ANLN, SCFD2, TRBV7-5, COPG1, CMAS, COL12A1, HAVCR1, CRIP3, TARBP2, NCOA6, CCL11, MEF2A, HSH2D, CUL4A, SEMA5A, TAPBPL, LOC440895, YWHAG, ACKR3,
TRBV20OR9-2, IGHD3-22, PPIH, CBLL1, SNAP29, STX1A, IGHMBP2, AACS, STAMBP, IGHVIV-44-1, ALOX12, SNX17, EPN1, IGKV1D-33, CTNNA3, PICALM, CPS1, IGKV1D-22, HRG, TRGV6, IGKV1-8, GULP1, CFI, SEMA3A, TRDD3,
TAFA1, TREML5P, LRRN3, ADAM17, DEPTOR, GRIK2, TOP2B, TRAV35, BMP2, THEMIS2, PTRH2, ADCYAP1, CLDN11, HSF1, LEMD3, IGHVII-46-1, TNFAIP3, C1S, DBH, SIGLEC12, TIAM1, METTL1, ETS1, KIR3DP1, IRGC,
SMOC2, TIPE3, IGHVII-65-1, CD9, IL3RA, SEPTIN4, ADH5P2, KLHL20, MEN1, IFT25, TRAV13-2, IGLJ7, GP6, CENPV, NKX2-2, PSMD7, SOCS3, IFITM5, ACP5, RAG2, ACVR1, SMNDC1, USP14, NET1, ZFAND5,
LIN7B, TBXAS1, SACS, SBNO2, IFT52, RAG1, SIX4, ACSL4, PRKAB2, EPHA7, ERCC4, ITPR1, EXOC2, CD200, MB, CLDN1, CD4, PDCD4, PERP, AANAT, LEF1, IGLC6, C1QBPP1, SRPX2, IRAK2,
IGHD3-10, C2CD4D, DEFB128, PCDH11X, GMDS, EPS15L1, ICAM3, CTSD, PANX1, CRIPTOP2, IGLV8-61, SIN3A, CDC42SE2, ADORA1, SART1, SIGLEC1, IGHVII-67-1, BMP3, IGLV3-17, SLAMF7, CAMK2D, ELMO3, IGLV3-30, POLR3A, C4A,
PIKFYVE, TYRO3, ADAMDEC1, CAPN10, TNFSF18, CD248, DENND1A, NKX2-5, IGHV3-37, PKHD1, XKR4, UBE3A, CAMK1G, LECT2, ARHGEF9, CFB, CECR2, LYL1, ERN1, ADGRE5, CDK11A, BPIFC, KDR, PCDHB10, MIF,
CBLB, PTCRA, BTC, CD300LG, EMC4, TRAV39, IL25, TRBV21OR9-2, PSMC2, TRAV12-3, CYBB, DEFB134, SOAT2, NUDT2, DSG2, IRS1, TUBB, PRKCH, PDGFD, TRGV8, LCK, IGLV2-5, CCR2, AMOTL1, CLDN18,
RTKN, ADRM1, MLLT11, IFI35, WNT7A, TRAF7, ADARB1, ITGB1BP2, TRBJ2-5, IGLV3-24, GZMH, IGHV7-56, FANCL, TRBV6-1, APBA1, TRAV26-1, IGHD3-16, DEFA4, IGKV1-27, PLEK, TRBV29-1, BCL9, ELMO1, TRIM16, TRAV12-2,
TNFSF13, TRBVA, TRAV37, LY6D, USP28, TRAJ4, CD274, BIRC7, IGKV3-7, PDIA3, POLR3F, ADGRG1, FKBP1B, TNFRSF14, ARF6, BTBD9, TRAF5, TNFSF15, JMY, MPO, ALX4, EEF1E1, ZAP70, CORO1C, IGHV3-48,
ISLR2, PGAM1, SNCA, PPARG, INHBB, CUZD1, LIF, ADAT1, THBS3, FCGR2C, C2CD4C, HSP90AB1, ITGA5, GALNT2, AP1G1, NFE2L3P1, DEFB108D, IGLVI-68, G2E3, AURKB, IGKV1D-17, KITLG, HIPK3, UGT1A10, FKBP7,
PSMD5, BLM, TRAV10, DCTN3, CDKN2D, HPGDS, CR1, TRBV4-1, CTSLP6, HIVEP3, SCAMP3, RASSF6, DNER, KRT20, MARK1, APOC2, PPIL6, CLEC7A, EXOC6B, F5, IFNWP18, NR1H2, CHD8, IBSP, INS-IGF2,
LEPROTL1, ITGA4, CALR, SOCS1, SCG2, XG, C1D, ALCAM, IGHV3-38, PPARGC1A, JARID2, NPTN, PSMA3, XYLT1, SLC50A1, FNTA, MSN, LIG4, CDH12, CIB2, RFX3, LEP, HLA-K, HMOX1, DEFA10P,
IFI16, AKAP13, TRBV26, TBX5, IGHVIII-76-1, NELFCD, SERPINB9, TRBV6-6, CD8B2, DSC3, SEMA4G, GJB6, TRBV6-8, DEFB125, TERF1, THAP3, IGLJ4, FCHO2, CLDN23, IGKV1D-27, SMARCD2, MTCH1, NDFIP1, DEFA1B, BCAN,
IGHV1-46, AGPAT2, TNFSF13B, XIAP, CSF2RBP1, IFI6, PPIF, PEG10, TP53, HLA-DRB6, FKBP4, LYVE1, AGPAT1, GBP1, CASP1, IFNE, ECE1, P2RY12, BDKRB2, CD101, PFKFB1, PTGES2, SH3BP4, ANOS1, MAG,
ZFYVE9, PLP2, TBX1, MUC4, MAOB, B3GALNT1, COPS9, ATL1, CHPT1, BCL2L12, IFNA8, CEBPE, MAP3K1, VAMP3, ABR, CCN5, CYP1A1, GNRH1, IGHVIII-25-1, FADD, CD63, PLEKHF1, SOAT1, GAB2, IGHGP,
TRAJ33, ITGA6, ALMS1, HLA-S, CD46P1, GYPE, SEMA4C, DRD5, EXOC6, NAIP, NKX2-6, CAT, CTSF, INS, MAP3K3, TNIP2, BTK, MMP9, RELT, GDF7, FKBP10, SLC9A1, DEFA9P, CTSC, IFT172,
MED1, PAK1, WNK4, C1QTNF8, EIF2AK2, FN1, BLACE, SLC5A4, SPACA4, ABCC4, IGLV1-51, SOCS4, BNIP2, FSHB, IGLV5-37, FAM3C, DEFA8P, ADAMTS1, PPARD, TGFB1, S100A13, TRBV5-4, TNFSF4, STXBP1, PLCG1,
MGST1, CXCL12, F2RL1, DEFB123, KRT18, IGHV3-43, CUL5, CNMD, DNAAF10, PSMD11, TRAJ21, FKBP6, PDCD2, PSMA5, LAMB1, GPI, LILRB2, BAD, ASCL1, TRBV21-1, TIPE2, CFHR1, ASGR1, CCL13, IL38,
PSMA8, MAPK8IP2, TRAJ38, TNFRSF21, GPR65, GSPT1, INSR, TRAJ17, AHR, TNFRSF4, LY6G6C, IGF2BP3, PLAGL1, RUNX1, IFNAR1, IFNA2, SFTPD, FAT3, BCL2L11, TRBV11-2, ADK, LSP1, NR1H3, SPP1, IL18RAP,
IGDCC3, NKTR, PTK7, MIA3, TLCD2, XKR3, SPATA4, HLA-W, PDGFRL, ASPN, DCN, RNF135, TMIGD1, EIF5A, MOAP1, IGHV1-24, ASGR2, TAB1, APH1B, LY9, TRAV21, MAS1, MZB1, IL11, LEAP2,
IGHV6-1, DEFB113, CARD17P, TRBV12-1, IGHVIII-13-1, IGLJ1, FBLN7, STK26, PPIL4, TRGV10, E2F1, UBASH3A, LRP5, DCHS1, IGLV2-23, PSMB4, ING2, MARK3, PBX2, RBM5, IFNWP15, FABP4, SIK2, IGKV1-39, HLA-DPA3,
M6PR, LY96, FRAT2, RBP4, HCG21, IGHVIII-2-1, TNN, IGKV1-33, MLLT10, UBL7, FAM3B, NREP, CYFIP2, LAMC1, PCDHGC5, COL14A1, IDO1, CXCL1, ALX3, SULF1, UGT1A7, ITK, CMTM5, NUDCD2, SLC13A2,
GAPT, FKBP9, FXR1, IL9R, ILF3, HOOK2, PECR, DOCK4, SAA4, IGLC1, FGD3, IL4R, CD34, MYADM, ADRB3, RSPH3, DNAJA3, FKBP11, CD200R1, TRAJ59, UBQLN1, GRID2, PRKAB1, PARD3, MINK1,
ID3, IGLV10-67, SLC75A1, NCS1, FCGR2A, TRAV1-1, MYBPC2, IGKV1-9, TOM1, CR1L, GZMM, IGHV3-52, FCF1, PSMD4P1, CDH19, ERAP2, LPP, AP1S2, IGLV3-7, IGLV1-44, TCIM, TRAV17, IGHJ2P, LCN2, SHF,
TSPO, CHP1, CR2, TLR5, KNG1, CTLA4, TRPV6, SH3KBP1, CERCAM, TRBV2, PSMC5, RIMS3, IGLV3-2, PROP1, KLRG1, CTNNA1, RAD23B, ULBP3, IGHV1-2, ARHGEF16, MICF, NFATC2IP, TNFRSF1B, IL5RA, BAALC,
LTBR, CSF2RA, NFE2L1, CRLF2, CRKL, NINJ1, COL6A6, KIF1B, IGHVII-53-1, APOE, UNC5C, CYP4F8, CTAGE1, IGKV1-35, CDON, POLR1G, OLR1, DEFB107B, TRDD1, ANGPTL3, CYBA, SNX4, CLN3, TAFA4, IGHVII-1-1,
LRRC8A, BLOC1S3, TLR1, SLIT1, TNR, IGLV3-32, TNIP1, OPCML, CALCA, IGHV1-3, SH3GL2, IL10RA, GNG12, TNFRSF11A, CNTNAP3, IGHE, GDF9, SLA2, BIN3, CCN1, HCG9P5, LIPA, DPF1, PDCD11, TRAJ60,
CERKL, SPIB, TRAV19, HCG9, GLYATL1B, GDF11, ADD3, IL2RB, CASS4, MYL11, HSP90B1, IL9RP3, SCN2A, IFNB1, NRG1, CDHR1, CXCR3, PTGIR, RND3, RAC2, FPR3, STON1, ERBIN, HIP1R, CDH15,
TCF7L1, IL17D, SLC15A2, TRAV9-1, AGER, FANCB, TRAV30, SPN, GATA2, TRPM4, MAL, MAEA, IGKV1OR22-1, FCRL2, CLU, IL1RAPL1, IGHV3-66, PRKCQ, NGF, IRF7, LY75, DGKZ, HSPB1, KLRC2, IGLV3-1,
TMX1, NCSTN, ENG, TNNT3, CD44, PVR, NGFR, CLPTM1, IGSF11, RAPGEF4, CSTL1, LAX1, MAP4K5, CIB1, BCL7B, IGKV6D-41, MAPK13, PAX1, CDHR3, IL26, TEC, IFIT5, FKBP9P1, MAP4K4, C1QL1,
HLA-DPB2, CASP7, IL10RB, VSIG10, AURKC, ZYX, PSMC6, CTNND1, SPG21, DEFB109B, KLRF1, TRBV1, IFT80, AHSG, VCAN, DGKA, UCP1, IL31RA, MTCP1, ILF2, PROC, SPTBN2, NME1, IFNWP9, MAPK14,
TPBG, FOSL1, SAAL1, IGLC2, IL13RA2, IL10, RARA, SELL, MS4A2, ELF4, ECSCR, DIAPH2, FREM1, ELF1, WNT8A, HGF, ASNS, ERCC8, IGLJ5, IGLV1-36, PSMB7, PLA2G5, DAP3, STON2, RHOT2,
RAB11FIP3, ECPAS, NID2, RMDN3, IGKV1D-35, IGHV2-70, MTOR, PCDHGA12, CD2, DSG3, ABCA5, SERPINA1, BLOC1S2, CDK1, NAMPT, MYH9, TXK, COL28A1, MAPK1, HES5, ERBB2, HELLS, PTPRQ, RSPH1, BCL2L13,
REG3A, PAK2, TFPT, NLGN4X, MAP4K2, IGHVIII-67-2, RSPH9, TP53INP1, PTPRT, SEMA6A, CCR1, IL2RA, UBD, TRAV33, TMEM161A, PTGES, IGHVIII-67-4, FLT3LG, IGHV1-58, F8, TNFRSF18, IGHV4OR15-8, TTYH1, CDH2, TRAJ11,
IK, PNN, CTSH, GSN, CAMP, NLGN1, PTGS2, SCRIB, PSMD4, DEFB122, EPOR, RB1CC1, CENPS, CRH, TNFRSF1A, ALDH1A3, ITIH4, ICAM1, CD226, POLR3G, CDKN2A, IL16, BOC, MAGED1, GPAM,
IGHJ1P, AP2A2, TRBV7-7, IRGQ, HCG27, HIPK2, CDH23, LCP2, ZEB2, CD209, PLP1, FGF2, PSMD10P3, TPD52, RIMS1, TULP1, EXOC3, HPRT1, LGALS1, LGALS12, LCP1, CCL17, IFNWP2, PTGS1, RETN,
COLGALT1, ARHGEF3, IRF9, YWHAZ, CELSR1, IGHV3-60, LLGL2, RABGEF1, MEGF10, EIF5AL1, NME5, CEACAM18, IFIT6P, IL1R1, CD59, DIO2, ARC, PSMA4, IGHVII-74-1, NTSR1, CCND3, GHSR, LARP1P1, FYB1, MRC2,
PCDHB2, TLR10, ANXA11, GAPVD1, TRAJ13, LAIR2, LENG1, GP5, CNTN1, TCL6, HIP1, WWTR1, GCH1, VSIG10L, MZF1, NBEAP1, PTPRC, NEIL3, DCHS2, SLC17A9, VNN1, CIDEB, OPRM1, LGI3, TRAJ1,
A1CF, LRIT3, ERO1A, IL9RP2, NCF1, RAF1, TRAV25, IGLV8OR8-1, DLL1, THBS4, IL17REL, DAPL1, IFNA4, SELE, CCL22, SLC11A2, APC, FPR2, TRGV5, PRDX5, IFNG, TRBV5-5, CDC37, CASP4, FOXC2,
NCR3, AKTIP, IGKV2-38, TNFRSF9, GREM1, FOXC1, IGHD2-2, SLC1A2, DAB1, LDLRAP1, MFGE8, DCC, FGF19, CD3G, NQO1, CSKMT, AIPL1, HIVEP1, BMP7, HCG22, NFE2L3, BCAM, ADNP, SEMA4B, LRP4,
CNTN4, IFNWP5, ACKR2, LUC7L3, SIK1, C4B, UBE4B, FCER1G, CXCL5, CD79B, FSCN3, IGKV1-17, DEDD2, VCP, CCL27, CASP3, UBXN1, SNAP91, TRAJ3, BMP15, PPP2R5C, IGLVI-20, COL9A1, STX4, DEFB103A,
RIN1, TRBV9, HTRA1, ARHGEF12, IGHJ3P, FXN, FGD4, IGHVIII-82, CD3E, HCG20, CDKN2B, CISH, RELN, TRIM33, KLHL6, PSME1, DDR2, LRIT1, CHIA, IRF2BP1, PIGT, DUOX2, MSX1, IL17RC, GPNMB,
IFI44L, ALOX15B, IFNA10, EBAG9, SLPI, PAX7, IGHVII-30-1, ADH5P4, BLOC1S6, IGHVII-49-1, NEDD4L, APBB1, PSTPIP1, ERCC5, ITPR3, POLR3B, IGHV4-31, PSMC4, ADAMTS20, RYK, HRK, NRXN3, PRUNE2, TRAJ6, HLA-H,
CD40LG, CX3CL1, SBDS, TRAV9-2, TXN2, CXCL14, IFI27L1, BIRC8, PIK3CA, IDE, WFIKKN1, PKN1, IGHV4-55, OXTR, IGKV2D-36, TRGC1, SNAP25, GAP43, IGKJ3, IGF1, HAMP, TOP2A, APOC1, GAS1, PXN,
DNASE2, HLA-DQA1, RET, TIA1, RFFL, BBS2, RXFP2, IGHD4-17, LTA, RAB5B, PDGFC, CD200R1L, CDH8, IGF2-AS, BGLAP, ADAM2, CXCL1P1, IGHEP1, ASS1, FBF1, TRGV2, C5, PCDHB14, CAP1, ITGB1,
AQP2, HLF, HIPK1, C3orf38, IGLV3-15, IL19, IGHVII-31-1, UCN, MEMO1, ARHGAP27, TRAV38-1, VPREB1, IGSF9, TNFSF14, PCDHB8, AP3B2, ITGA1, SMAD7, LRG1, BAG4, LAMA3, CSF1R, PPIG, LIMS2, RUBCN,
CDH20, MRGPRX1, LILRA1, PDGFA, ARHGEF11, TCF21, CMTM7, IL1RAPL2, DGKH, IFT88, TARBP1, GAL, NFKB2, TRBV5-7, ING4, HAND1, CYCS, HIF1A, MSH3, AVPR1A, ACKR4, IDBG-309143, POSTN, CADPS2, FLI1,
NME1-NME2, NFKBIE, SCARF1, PTAFR, B2M, PTGR1, TG, JAM2, COPG2, RPS6KA2, ZNF219, ADAT3, TRAJ12, IGHV5-51, TNF, SCARB2, PDLIM7, VEGFB, TXNDC5, RPS6KA1, APOA5, IGHV3OR16-7, ASAH2, EDN2, IFNL2,
RAB3A, CD1A, RTL1, PRKAR1B, AKT2, IGHV7-34-1, IL21R, CCKAR, RBM25, TIGIT, IGKV6D-21, TRBJ2-3, PRKAA1, PTPN13, PPARA, ALPL, CDC42SE1, TPD52L1, SLIT3, TROAP, IGHV3-30-2, IGHD1-14, CCL21, CNTNAP2, TNFSF11,
IFIT3, COL24A1, JAK1, CD28, WWP2, CLDN7, CCL2, LOC100288695, USP33, CD300A, PTPRH, VEZF1, FOXD2, AZU1, EXOC4, CDH17, CNTRL, MAP3K7, CRLF3, TRBV5-3, TRAJ31, PCSK5, IFT27, TREML2, CNTF,
SERPINI1, POLB, SERPINF2, PTGIS, ERCC6L, COL19A1, DNM2, IFNK, DNASE1L3, TRBV26OR9-2, CXCL11, IGHV3-32, MAMDC4, CALY, RRAGA, IGHVIII-5-2, DAXX, PTGES3P3, ATF5, PSMC1P1, IGLV11-55, CBR1, VDAC1, LTBP2, HOXB4,
TNS4, PYCARD, HDAC7, IGF2BP2, IGKV2D-18, PCDHB9, BCAR1, EOMES, SOX9, BAG1, AKIRIN2, CSNK2B, IFT20, ADORA2A, IGLV7-43, SON, SRGN, LMLN, PSMD10P2, SH2B2, TRAV34, RHOH, BIRC6, CD6, HBA1,
IGLV9-49, EXOC1, NLRP1, IGHV3-36, RAET1L, MYO6, DEFB118, FAM215A, SFRP2, SDF2L1, GPANK1, IGKV1-5, MAPK3, PSMD2, IGHD5-12, IL4I1, ERAP1, IGHD3-3, MLXIPL, PTPRF, CX3CR1, ADAT2, CD36, PCDHGB6, STK38L,
IGLV1-41, CHRNB2, PDPN, VAMP7, PDZD2, CTNND2, CCL1, CEACAM1, CD47, DEFB133, LIFR, C5AR1, BARD1, EEF1AKMT2, IGLVV-58, HES1, MSX2, DFFB, ITGAD, FLRT3, KLHL21, KLF6, HLA-DPA2, XKRYP2, SGK1,
PCDHB18P, SYCN, PRPH2, IL2, SIVA1, LAIR1, TRAJ29, KAT6A, PKN2, CCL28, FCGRT, AIMP2, DEFA6, CACNA1G, FKBP5, TRAV41, TFRC, TRAV24, CEACAM19, HCG4P3, KLF2, CTSV, DEFB1, PCDHGB4, USP17L5,
LHX4, FBLN5, ICOS, LRFN3, CD300LD, DNASE1, MS4A1, RIMS2, TRAJ28, RAB5C, F2RL3, AMBN, CD3D, ITGB3, TNFAIP6, IRAK1BP1, SNX6, DGKD, IL9RP4, CLTC, FCN2, TERT, NCAM1, PSMF1, TRBVB,
SEMA3B, PLSCR1, IL17C, ONECUT2, IGF2, SFRP4, HCG4P8, FAM3D, NPM1, ARHGEF7, CNR2, SELP, ADRA2A, NFE2L2, IFNWP19, IGLV2-33, MYC, NFATC1, MAP2K6, LAMA4, TRBJ2-7, RUNX3, LILRB3, RAB3D, IGKV1D-42,
SLFN14, PLAT, HOXA5, METTL13, ELMOD2, TNC, CIAPIN1, TCF7L2, TYROBP, TP53AIP1, EPX, DLG5, NFE2, EGLN3, CELSR3, PHLDA3, HPGD, EPCAM, COLGALT2, ELANE, LAMB2, CCR10, EHD2, SAP30BP, RRAD,
PAAF1, MNT, XRCC2, PSME2, EMB, ECM2, FCRL1, CLDN19, C1RL, RALBP1, VTCN1, SST, PCDH7, FAN1, TP63, PSME3, CYTH1, COTL1, EP300, CSTB, CDH13, CRLF1, TRGJP1, CD72, RTN3,
CDKN1A, EBF3, PREX1, DEFB105B, ELMOD1, HPS4, ITGB8, PLXNA3, IGHVII-40-1, IGBP1, STK17B, MARCO, FOXD1, ADRA1B, NF1, TNFRSF19, PSMB5, PCDHB15, PCDH10, SPHK1, PCDHA9, HLA-DOA, FCRL4, PBXIP1, IGKV1-32,
CSF2RB, UACA, PSMB1, MYLK2, IGHVII-22-1, IGFALS, C1QTNF9B, APOC3, NFX1, TRAV36DV7, ROM1, ZMAT3, EGOT, IFNA16, IL6R, IL27RA, CER1, WWP1, EVA1A, CD40, CFD, SLC11A1, F3, NCF2, ACHE,
PLD1, SLC5A2, PCDHA1, DGKE, TREM1, FEZ1, RNF34, ADM, FCGR1A, SEM1, IGKC, HCAR3, SERPING1, C1QTNF6, CITED1, IGHV7-27, THOC5, AP1S1, UGT1A1, ICAM4, SEMA7A, BMP6, IGHV3-42, MSLNL, IGHV3-53,
AGT, DEFB132, GDF15, XCL2, FLVCR2, APCS, DSG1, JADE1, ZAN, HLA-DOB, IGHD3-9, XKR8, NOTCH1, CHRNA7, ARHGEF17, FERMT2, NECAP2, KLRC4, IL11RA, DLX1, CEBPG, CASP10, CMTM3, THOP1, C3P1,
PRIM2, ALG1, LARGE2, CNR1, SPAST, MAPK8, CDKN2C, NFAM1, AKT1, IGHD1-1, NECTIN3, BDNF, PHLPP1, PSMB3P2, RHOA, FAIM, RBPJ, DEFB106B, NEFL, TRIB3, SPHK2, SHH, DDX39BP2, TRAJ27, LILRA2
